Organism: Homo sapiens
Source: Enrichr library DepMap CRISPR GeneDependency CellLines 2023
Set type: genes whose CRISPR knockout reduces the fitness of a cancer cell line
Resource: https://depmap.org/

Genes (422):
AAR2, AARS2, AASDHPPT, ACSL3, ADAT2, ADAT3, AGAP9, AGPAT1, AHCYL1, AIFM1, ALG8, ANAPC13, ANKRD49, ARHGEF5, ARID2, ARMC6, ARPC2, ASCC3, ASH1L, ASH2L, ASPM, ATAD5, ATP2B1, ATP5PF, ATXN10,
AURKAIP1, BCAR1, BET1, BMI1, BRAT1, BRPF1, BTAF1, C18ORF21, C1D, C8orf33, C9orf78, CAND1, CANT1, CASC3, CBLL1, CCDC12, CD2BP2, CDIN1, CDK13, CDK6, CENPO, CENPP, CENPX, CEP120, CEP131,
CEP135, CEP152, CEP295, CEP350, CEP55, CEP85, CFDP1, CHCHD3, CHCHD5, CHD8, CHTF18, CHTF8, CIAO2A, CIT, CITED4, CKS2, CLK2, CNOT9, CNPY2, COA5, COP1, CPAMD8, CSK, CTAGE9, CTC1,
CUL2, CWC25, CXXC1, DCTN1, DDA1, DDN, DDX1, DET1, DHX35, DICER1, DIDO1, DLGAP5, DMRTA2, DNAJB6, DNAJC2, DNLZ, DOLK, DOLPP1, DPH1, DPH2, DPH5, DPH6, DPY30, DRAP1, DROSHA,
DYNC1LI2, EAF1, EDC4, EED, EEF1A1, EEFSEC, EHMT2, EIF1AY, EIF3K, EIF5B, ELAVL1, ELOF1, EMC1, EMC4, EMC6, ENO1, ENPP7, EXOC2, EXOC4, EZH2, FAM50A, FBXL19, FCGR1A, FERMT2, FIS1,
FOXO3B, FOXR2, FRG2B, FRG2C, FURIN, FZR1, GGT1, GLMN, GLRX3, GOLGA6B, GOLGA6L6, GOLGA8N, GOLGA8R, GOLT1B, GPATCH1, GTSE1, H2AC7, H2BC3, H3-4, H3C11, HAND2, HAPSTR1, HBS1L, HDAC2, HDAC8,
HEMK2, HEXIM1, HID1, HNRNPA1L2, HSD17B12, HSF1, HSPA14, HUS1, ICE2, IDH3A, IGF1R, ILK, IMMT, INHBE, INTS14, INTS15, INTS4, IRS2, ISL1, ITGAV, ITGB5, KAT2A, KDM1A, KDM8, KDSR,
KIF14, KMT2A, KRT8, KRTAP10-9, KRTAP9-6, KRTCAP2, LAGE3, LAMTOR1, LAMTOR4, LCE1F, LCE2C, LDB1, LENG1, LENG8, LIN54, LMNB1, LSM14A, MAFG, MBTPS2, MCMBP, MED10, MED13, MED15, MED19, MED24,
MED25, MED7, METTL1, MIB1, MICOS10, MIOS, MLLT1, MMGT1, MRE11, MRPL14, MRPL28, MRPL54, MRPL58, MRPL9, MRPS17, MRPS25, MT1G, MTIF2, MYBL2, MZT2A, NAA35, NAA38, NACA2, NCDN, NCKAP1,
NDE1, NDUFA13, NDUFA6, NDUFA9, NDUFV1, NFKBIE, NFRKB, NIPBL, NKAPD1, NME2, NPM1, NR2C2AP, NRAS, NRDC, NSMCE1, NSMCE2, NSMCE4A, NSRP1, NUTM2A, NXT1, OR10A4, OR10T2, OR4N2, ORC3, OST4,
OTUD5, OXSM, PALB2, PARS2, PARVB, PAXIP1, PCM1, PCNT, PDCD5, PDCL, PFDN4, PGLS, PHF12, PHOX2B, PIK3CA, PIK3R4, PLAGL2, PNISR, PNKP, POGZ, POLE3, POLR2M, POLR3D, POT1, PPIH,
PPP4R3A, PRDM10, PRKRIP1, PRPF39, PRR12, PRRC2A, PSMG1, PSTK, PTBP1, PTDSS1, PTK2, PTMS, RABL2A, RAF1, RANBP1, RARS2, RBM10, RBM12, RBM15, RBM33, RBM5, RBSN, REV3L, RGP1, RHBDF1,
RNASEH2A, RNASEH2C, RNF40, RPL13A, RPL15, RPL21, RPL23A, RPL35A, RPL36A, RPL41, RPL6, RPL7L1, RPRD1B, RPS10, RPS2, RPSA, RRAGA, RRAGC, RRN3, RRP36, RTRAF, RTTN, SAP130, SCAF4, SCNM1,
SEPHS2, SEPSECS, SETD2, SETDB1, SHOC2, SINHCAF, SIVA1, SKIC2, SKIC3, SLC25A5, SLC2A1, SLC30A9, SLC31A1, SMARCA4, SMG1, SNRNP48, SNRPA, SNRPD3, SOCS3, SOWAHC, SPICE1, SREK1, SRRD, SRRM2, STAG1,
STAG2, STRIP1, STT3A, SUMO2, SUZ12, TACC3, TADA2B, TADA3, TAF13, TAF1D, TAF6L, TBC1D31, TCERG1, TDP2, TEDC1, TEDC2, TEFM, TEN1, TGFBRAP1, THOC6, THRAP3, TMEM167A, TNFRSF8, TOX4, TPRKB,
TRAF2, TRIT1, TRMT6, TRMT61A, TRNAU1AP, TSEN34, TSLIG3B, TTC14, TUBD1, TUBE1, TXNDC17, TXNRD1, UBA6, UBE3D, UBR5, UNC45A, UQCR11, USP18, UTP14A, UVRAG, VEZF1, VEZT, VPS16, VPS29, VPS45,
VPS4A, VPS52, VPS53, VPS54, WAC, WARS2, WDR36, WDR59, WDR70, WRAP73, XRCC2, YEATS2, YTHDF2, ZBTB2, ZC3H13, ZC3H3, ZC3H4, ZFR, ZFX, ZNF217, ZNHIT1, ZRANB2

Gene set: SK-N-AS
